Organism: Rattus norvegicus
Source: Gene Ontology annotations
Aspect: cellular component
Evidence codes: EXP inferred from experiment; IBA biological aspect of ancestor; IDA direct assay; IEA electronic annotation; ISO sequence orthology; ISS sequence or structural similarity

Genes annotated directly (12):
- Ckap4 (cytoskeleton-associated protein 4): is active in, IBA | located in, IEA; ISO
- F12 (coagulation factor XII): is active in, IBA
- Hcrt (hypocretin neuropeptide precursor): located in, EXP PMID:9419374; IEA
- Hgfac (HGF activator): is active in, IBA | located in, IEA; ISO
- Lrat (lecithin retinol acyltransferase): is active in, IBA | located in, IDA PMID:18544127; IEA
- Mta1 (metastasis associated 1): located in, EXP PMID:10393810; IEA
- Pkm (pyruvate kinase M1/2): located in, ISS; ISO
- Rab14 (RAB14, member RAS oncogene family): located in, IDA PMID:15004230
- Rps21 (ribosomal protein S21): located in, ISS; IEA
- Rps26 (ribosomal protein S26): located in, ISS; IEA
- Suco (SUN domain containing ossification factor): located in, ISS; ISO
- Tmem97 (transmembrane protein 97): located in, ISS; ISO

Genes annotated directly: located in, IEA (17):
LOC100912027, Rps23l1, Stau1, Rps26-ps12, Rps26l6, Rps28-ps4, Rps26l4, Rpl27l7, LOC134478821, Syne3, ENSRNOG00000067804, Rps26-ps13, Rps28-ps5, Rpl27l1, Rps23-ps11, Rps29-ps19, LOC100359505

Genes annotated directly: located in, ISO (9):
Sppl3, Fkrp, Tmcc1, Rangrf, Epha5, Hm13, Rpn1, Rpl4, Ca4

Genes annotated directly: located in, IEA; ISO (5):
Ccdc47, Cdkal1, Lin28a, Psen1, Zc3h12a

Genes annotated directly: located in, ISS; IEA; ISO (9):
Myoc Plod3 Ptgds Rpl18 Rpl27 Rpl6 Rps23 Rps28 Rps29

Shown not to apply (1):
- Stx17 (syntaxin 17): located in, ISO

Further genes annotated to more specific terms (55):
- Ache (acetylcholinesterase)
- Aldob (aldolase, fructose-bisphosphate B)
- Alg5 (ALG5, dolichyl-phosphate beta-glucosyltransferase)
- Arl6ip1 (ARL6 interacting reticulophagy regulator 1)
- Edn1 (endothelin 1)
- Epm2a (EPM2A glucan phosphatase, laforin)
- Gnrh1 (gonadotropin releasing hormone 1)
- LOC100910017 (60S ribosomal protein L31-like)
- LOC102550734 (60S ribosomal protein L31-like)
- LOC120093557 (60S ribosomal protein L31-like)
- Lrpap1 (LDL receptor related protein associated protein 1)
- Lyz2 (lysozyme 2)
- Maco1 (macoilin 1)
- Mgat2 (alpha-1,6-mannosyl-glycoprotein 2-beta-N-acetylglucosaminyltransferase)
- Pgam1 (phosphoglycerate mutase 1)
- Pi4kb (phosphatidylinositol 4-kinase beta)
- Piga (phosphatidylinositol glycan anchor biosynthesis, class A)
- Plod1 (procollagen-lysine, 2-oxoglutarate 5-dioxygenase 1)
- Plod2 (procollagen lysine, 2-oxoglutarate 5-dioxygenase 2)
- Resp18 (regulated endocrine-specific protein 18)
- Rho (rhodopsin)
- Rp9 (RP9, pre-mRNA splicing factor)
- Rpl10 (ribosomal protein L10)
- Rpl11 (ribosomal protein L11)
- Rpl23 (ribosomal protein L23)
- Rpl29 (ribosomal protein L29)
- Rpl31 (ribosomal protein L31)
- Rpl31l12 (ribosomal protein L31 like 12)
- Rpl31l15 (ribosomal protein L31 like 15)
- Rpl31l2 (ribosomal protein L31-like 2)
- Rpl31l7 (ribosomal protein L31 like 7)
- Rpl31l9 (ribosomal protein L31 like 9)
- Rpl32 (ribosomal protein L32)
- Rpl35 (ribosomal protein L35)
- Rps15 (ribosomal protein S15)
- Rps16 (ribosomal protein S16)
- Rps17 (ribosomal protein S17)
- Rps18 (ribosomal protein S18)
- Rps18l1 (ribosomal protein S18-like 1)
- Rps20 (ribosomal protein S20)
- Rps3 (ribosomal protein S3)
- Rpsa (ribosomal protein SA)
- Sec61a1 (SEC61 translocon subunit alpha 1)
- Sec61a2 (SEC61 translocon subunit alpha 2)
- Sec61b (SEC61 translocon subunit beta)
- Sec61g (Sec61 translocon subunit gamma)
- Sec61gl2 (Sec61 translocon subunit gamma like 2)
- Sec61gl4 (SEC61 translocon subunit gamma like 4)
- Srpra (SRP receptor subunit alpha)
- Srprb (SRP receptor subunit beta)
- Ssr3 (signal sequence receptor subunit 3)
- Ssr4 (signal sequence receptor subunit 4)
- Uba1 (ubiquitin-like modifier activating enzyme 1)
- Uba52 (ubiquitin A-52 residue ribosomal protein fusion product 1)
- Vtn (vitronectin)

GO term: rough endoplasmic reticulum
The rough (or granular) endoplasmic reticulum (ER) has ribosomes adhering to the outer surface; the ribosomes are the site of translation of the mRNA for those proteins which are either to be retained within the cisternae (ER-resident proteins), the proteins of the lysosomes, or the proteins destined for export from the cell. Glycoproteins undergo their initial glycosylation within the cisternae.
Identifier: GO:0005791
Synonyms: RER; rough ER
Parent terms: is a endoplasmic reticulum
Child terms with annotated genes: rough endoplasmic reticulum membrane (58); rough endoplasmic reticulum lumen (6); rough endoplasmic reticulum cisterna (1)
